# cellular response to serotonin

Organism: Sus scrofa
Source: Gene Ontology annotations
Aspect: biological process
Evidence codes: IEA electronic annotation

Any process that results in a change in state or activity of a cell (in terms of movement, secretion, enzyme production, gene expression, etc.) as a result of a serotonin stimulus.

Genes annotated directly (1):
- TGM2 (transglutaminase 2): involved in, IEA

Identifier: GO:1904015
Parent terms: is a cellular response to monoamine stimulus; is a cellular response to oxygen-containing compound; is a response to serotonin
